# GOUT (COMBINED TYPE)

Organism: Homo sapiens
Source: Enrichr library GWAS Catalog 2025
Set type: genes mapped to variants associated with a trait
Resource: https://www.ebi.ac.uk/gwas

Genes (12):
- ABCG2 (ATP binding cassette subfamily G member 2 (JR blood group))
- ALDH2 (aldehyde dehydrogenase 2 family member)
- BCAS3 (BCAS3 microtubule associated cell migration factor)
- CDC42BPG (CDC42 binding protein kinase gamma)
- FGF5 (fibroblast growth factor 5)
- GCKR (glucokinase regulator)
- NAA25 (N-alpha-acetyltransferase 25, NatB auxiliary subunit)
- NCKAP5 (NCK associated protein 5)
- PRDM8 (PR/SET domain 8)
- SHLD2 (shieldin complex subunit 2)
- SLC22A12 (solute carrier family 22 member 12)
- SLC2A9 (solute carrier family 2 member 9)
